# fraxetin biosynthesis

Organism: Arabidopsis thaliana
Source: Gene Ontology annotations
Aspect: biological process
Evidence codes: IDA direct assay

The chemical reactions and pathways resulting in the formation of fraxetin.

Genes annotated directly (1):
- AT3G12900 (2-oxoglutarate (2OG) and Fe(II)-dependent oxygenase superfamily protein): acts upstream of or within, IDA PMID:29581584

Identifier: GO:0106147
Parent terms: is a coumarin biosynthetic process
